Disease: systemic juvenile rheumatoid arthritis
Species: Homo sapiens
Database: Rat Genome Database disease ontology annotations
Description: A rheumatoid arthritis that involves an autoimmune disease onset in children under 16 which attacks the healthy cells and tissue of located in joint.
Identifier: DOID:676
Synonyms: juvenile arthritis; JUVENILE ARTHRITIS DUE TO DEFECT IN LACC1; Juvenile-Onset Still's Disease; Juvenile Onset Still Disease; juvenile rheumatoid arthritis; Still's disease
Parent terms: is a rheumatoid arthritis
Child terms with annotated genes: Juvenile Pauciarticular Chronic Arthritis (1)
Evidence codes: EXP inferred from experiment; IAGP association of genotype and phenotype; IEP expression pattern; IMP mutant phenotype; ISO sequence orthology

Genes annotated directly (159):
- ACP3: EXP from CTD PMID:19565504
- ACRBP: EXP from CTD PMID:19565504
- ADCY7: EXP from CTD PMID:19565504
- AKAP19: EXP from CTD PMID:19565504
- ALOX12: EXP from CTD PMID:19565504
- ANKRD9: EXP from CTD PMID:19565504
- AOPEP: EXP from CTD PMID:19565504
- APOBEC3A: EXP from CTD PMID:19565504
- AQP9: EXP from CTD PMID:19565504
- AREG: EXP from CTD PMID:19565504
- ASAP1: EXP from CTD PMID:19565504
- AVL9: EXP from CTD PMID:19565504
- B4GALT5: EXP from CTD PMID:19565504
- BEND2: EXP from CTD PMID:19565504
- BLTP3B: EXP from CTD PMID:19565504
- BTG1: EXP from CTD PMID:19565504
- BTG3: EXP from CTD PMID:19565504
- C8B: EXP from CTD PMID:7980680
- C9orf72: EXP from CTD PMID:19565504
- CALD1: EXP from CTD PMID:19565504
- CAMSAP1 (calmodulin regulated spectrin associated protein 1): EXP from CTD PMID:19565504
- CCR5: IAGP PMID:16775617
- CD14: EXP from CTD PMID:19565504
- CD83 (CD83 molecule): EXP from CTD PMID:19565504
- CD8B: EXP from CTD PMID:19565504
- CIITA: susceptibility, IAGP PMID:17661914
- CLU: EXP from CTD PMID:19565504
- CMTM2: EXP from CTD PMID:19565504
- CREM: EXP from CTD PMID:19565504
- CRP: IEP PMID:22885951
- CTLA4: EXP from CTD PMID:19565504
- CTTN: EXP from CTD PMID:19565504
- CXCL1: EXP from CTD PMID:19565504
- CXCR2: EXP from CTD PMID:19565504
- CXCR4: EXP from CTD PMID:19565504
- DAPK1 (death associated protein kinase 1): EXP from CTD PMID:19565504
- DDIT3: EXP from CTD PMID:19565504
- DDX3X: IAGP from ClinVar PMID:25741868
- DUSP1: EXP from CTD PMID:19565504
- DUSP2: EXP from CTD PMID:19565504
- DUSP4: EXP from CTD PMID:19565504
- DYSF: EXP from CTD PMID:19565504
- EGF: EXP from CTD PMID:19565504
- EGR1: EXP from CTD PMID:19565504
- ELF2: EXP from CTD PMID:19565504
- ETNK1: EXP from CTD PMID:19565504
- ETV6: EXP from CTD PMID:19565504
- FAM20A: EXP from CTD PMID:19565504
- FAXDC2: EXP from CTD PMID:19565504
- FBN1: IAGP from ClinVar PMID:25741868
- FCGR1A: EXP from CTD PMID:19565504
- FCHSD2: EXP from CTD PMID:19565504
- FOS: EXP from CTD PMID:19565504
- FOSB: EXP from CTD PMID:19565504
- FOSL2: EXP from CTD PMID:19565504
- FOXP1: EXP from CTD PMID:19565504
- GADD45A: EXP from CTD PMID:19565504
- GMPR: EXP from CTD PMID:19565504
- GNG11: EXP from CTD PMID:19565504
- GP1BB: EXP from CTD PMID:19565504
- GSTT1: susceptibility, IAGP PMID:18328165
- H2AC8: EXP from CTD PMID:19565504
- H2BC8: EXP from CTD PMID:19565504
- HBEGF: EXP from CTD PMID:19565504
- HERPUD2: EXP from CTD PMID:19565504
- HFE: IAGP PMID:16047841
- HLA-DQA1: IAGP PMID:10457895; IEP PMID:19811310
- HLA-DQB1: IAGP PMID:10457895
- HLA-DRB1: IAGP PMID:10457895; IAGP PMID:19908388
- HSPA6 (heat shock protein family A (Hsp70) member 6): EXP from CTD PMID:19565504
- HSPD1: IEP PMID:8255671
- IDO1: ISO PMID:26914138
- IGF1R: EXP from CTD PMID:19565504
- IL1A (interleukin 1 alpha): IAGP PMID:8162643
- IL1RN: EXP from CTD PMID:19565504
- IL2 (interleukin 2): IEP PMID:21859687
- IL6: EXP from CTD; IAGP from OMIM; IEP PMID:9489833
- IL6R: treatment, IMP PMID:18358927
- ITGA2B: EXP from CTD PMID:19565504
- ITGB5: EXP from CTD PMID:19565504
- JMJD1C: EXP from CTD PMID:19565504
- JUN: EXP from CTD PMID:19565504
- KAT6B: EXP from CTD PMID:19565504
- KCNJ15: EXP from CTD PMID:19565504
- KDM4C: EXP from CTD PMID:19565504
- KIF11: IAGP from ClinVar PMID:22284827
- KLF4: EXP from CTD PMID:19565504
- KRAS: EXP from CTD PMID:19565504
- LACC1 (laccase domain multifunctional purine nucleosidase 1): IAGP from ClinVar; IAGP from OMIM; IAGP from ClinVar PMID:25741868
- LILRA5: EXP from CTD PMID:19565504
- LPP: EXP from CTD PMID:19565504
- MAD1L1: EXP from CTD PMID:19565504
- MAFF: EXP from CTD PMID:19565504
- MAML2 (mastermind like transcriptional coactivator 2): EXP from CTD PMID:19565504
- MAP2: EXP from CTD PMID:19565504
- MAPK1: EXP from CTD PMID:19565504
- MBL2 (mannose binding lectin 2): IEP PMID:18334024
- MEX3C: EXP from CTD PMID:19565504
- MIF: EXP from CTD | susceptibility, IAGP from OMIM
- MIR22HG: EXP from CTD PMID:19565504
- MS4A4A: EXP from CTD PMID:19565504
- MSN: EXP from CTD PMID:19565504
- MTSS1: EXP from CTD PMID:19565504
- MYZAP (myocardial zonula adherens protein): EXP from CTD PMID:19565504
- NDEL1: EXP from CTD PMID:19565504
- NEAT1: EXP from CTD PMID:19565504
- NR4A2: EXP from CTD PMID:19565504
- NR4A3: EXP from CTD PMID:19565504
- NRG1: EXP from CTD PMID:19565504
- OLR1: EXP from CTD PMID:19565504
- OSM: EXP from CTD PMID:19565504
- PACSIN2: EXP from CTD PMID:19565504
- PCYT1B (phosphate cytidylyltransferase 1B, choline): EXP from CTD PMID:19565504
- PER1: EXP from CTD PMID:19565504
- PGM5: EXP from CTD PMID:19565504
- PIK3CA: IAGP from ClinVar PMID:22729224
- PLAUR: EXP from CTD PMID:19565504
- PLK2: EXP from CTD PMID:19565504
- PLOD2: EXP from CTD PMID:19565504
- PROS1: EXP from CTD PMID:19565504
- PTPN22: IAGP PMID:15934099
- R3HDM2: EXP from CTD PMID:19565504
- RASGEF1B (RasGEF domain family member 1B): EXP from CTD PMID:19565504
- RBM47: EXP from CTD PMID:19565504
- RERE: EXP from CTD PMID:19565504
- RHOBTB1: EXP from CTD PMID:19565504
- RNF103: EXP from CTD PMID:19565504
- SELP: severity, IEP PMID:21124648
- SH2D2A: IAGP PMID:15129233
- SH3BGRL2: EXP from CTD PMID:19565504
- SIK1: EXP from CTD PMID:19565504
- SIPA1L1: EXP from CTD PMID:19565504
- SLC11A1: EXP from CTD PMID:16597321; IAGP PMID:10857800
- SLC22A16: EXP from CTD PMID:19565504
- SLC26A2: susceptibility, IAGP PMID:17393463
- SLC2A3: EXP from CTD PMID:19565504
- SMAD3 (SMAD family member 3): EXP from CTD PMID:19565504
- STAB1: EXP from CTD PMID:19565504
- STAT3: EXP from CTD PMID:19565504
- STIM1: EXP from CTD PMID:19565504
- TCF7L2: EXP from CTD PMID:19565504
- TFDP1: EXP from CTD PMID:19565504
- TFPI: EXP from CTD PMID:19565504
- THBD: IEP PMID:15209962
- THBS1: EXP from CTD PMID:19565504
- TNFAIP6: EXP from CTD PMID:19565504
- TNFAIP8 (TNF alpha induced protein 8): EXP from CTD PMID:19565504
- TNFRSF10C: EXP from CTD PMID:19565504
- TNFRSF13B: IAGP from ClinVar PMID:17697196
- TNIK (TRAF2 and NCK interacting kinase): EXP from CTD PMID:19565504
- TREML1 (triggering receptor expressed on myeloid cells like 1): EXP from CTD PMID:19565504
- TTLL5: EXP from CTD PMID:19565504
- TUBB2A: EXP from CTD PMID:19565504
- UBE2E1: EXP from CTD PMID:19565504
- UBE3C: EXP from CTD PMID:19565504
- WASF3: EXP from CTD PMID:19565504
- WWOX: EXP from CTD PMID:19565504
- ZFAND3: EXP from CTD PMID:19565504
- ZFC3H1: EXP from CTD PMID:19565504

Shown not to apply (2):
- CCR5 : no association, IAGP PMID:17565662
- CIITA : no association, IAGP PMID:16426246
